# Q9NPA5 (part 3 of 5)

Organism: Homo sapiens
Source: GTRD 20.06
Method: at least one ChIP-seq meta-cluster of the factor in the promoter, -1000 to +100 bp from the transcription start site

Bound genes, continued:
TCN1 CXCR2 POLR1H SPRY1 RBM3 RNASE1 ENSG00000271119 SLC60A1 NPLOC4 PAX2 C1orf50 CHD4 LINC01745 COXFA4L2 UBE2Q2P2 AL161937.1 HHATL-AS1 FER LOC105374235 PTPRR AL591895.1 ILF2 HEATR1 VCF1 USP31
ENSG00000226864 MAK HSPA1L AL139288.1 ENSG00000258658 ALDH1A2 BNIP2 ENSG00000238221 OCM2 LINC01700 SEMA3B GRIA2 PSMD9 GABBR1 EEF1A1P45 CCDC159 ENSG00000254271 ENSG00000215158 TXLNG SMDT1 AC006449.2 ENSG00000235513 AL078605.1 ENSG00000255139 AMER2
GFAP MARK2 AFTPH TJAP1 GNAT1 ENSG00000280987 LINC02159 USP13 CCDC88B LOC124901355 FSD1 ENSG00000260778 SNTB1 GTPBP3 PSME3IP1 ERBIN LRRTM2 TRIP6 ZNF48 TFAP2A AL450992.1 SEPTIN7P9 AL121892.1 LIN7A B3GAT1
SLC25A28 ENSG00000228043 CENPE ENOSF1 TPPP3 PPDPF LINC01266 SNTA1 TMEM237 CRIPT MAGOH-DT POLRMT RN7SKP222 MIR3913-1 PLA2G4C ENSG00000223725 OTUD5 NYAP1 PXMP4 MMP16 NEURL3 IFT38 ENSG00000272679 GNB4 KHNYN
NDC80 RPL15 SLC35F1 NANP POLR1E NOMO3 CNST SNHG29 HPF1 CCR3 XRCC2 FAM187A ENSG00000227962 PDXDC2P HOXA9 MIR4434 RBBP9 LEMD1 MYDGF RGS3 AC062004.1 CRMP1 COL9A2 IGFBP6 AC009560.1
ZFYVE21 GLIS1 KCNK2 NDUFAF2 LRRD1 MTX1 PTCH1 ENSG00000250914 VIM-AS1 RNU6-166P RALBP1 ENSG00000260274 AGO4 SNRPB MFN1 AGBL4 MIR4479 ISLR2 AC020656.2 PDPN RDH10 AP001437.1 FLG-AS1 DHCR7-DT SPATA12
FBXL2 PDCD2 MT-TA AC018553.2 ATP6V0E1 WDR7 MRPL51 LILRB5 CHAC2 ENSG00000227543 SPR ASIC1 ZNF271P CYP46A1 PJVK PRSS51 LYSMD2 SDF2L1 STAG3L5P KANSL1 ARHGAP19 ABI1 POLR2J4 SNRK ZIK1
ENSG00000253133 FTLP8 TXNIP AC009163.7 ATG12 NOS1 RASA3 VWF YDJC CTSA MIR4482 ENSG00000255198 AMER1 TUBD1 ENSG00000233565 PPT2 ZCWPW1 EPM2AIP1 ENSG00000258224 PTGR3 AC015878.2 ENSG00000198948 FERMT2 SYNE3-AS1 PIK3R1
PTX3 CST7 ENSG00000267595 VPS33A ENSG00000178081 CBX6 MIR4470 GLIPR1 FGF14-IT1 NEK4 NCOA2 PGBD5 FBXO48 NUCLEOLIN NEIL2 EDC3 ADAMTS7P4 DGKD PDGFA-DT NFE2L2 AC126696.1 SH3RF1 AL392046.1 HOXD13 CCN3
CCS TRAM2-AS1 TDRD3 RAB13 ENSG00000262879 DTX3L ATOH8 TUSC2 DPAGT1 AC015802.5 MIB1 ENSG00000226803 SLC6A1 ZNF473 ENSG00000280778 ENSG00000255339 AC079834.2 DDX49 MUC12 SELENOT SIRPB2 EIF4A2 CTNNA1-AS1 RANBP2 ENSG00000254780
PRPF19 ENSG00000230021 ENSG00000268133 TENM4 SUGT1-DT ZNF106 FPR1 LAMP1 LINC01366 PSTK GON7 GCLM AC026688.2 XXYLT1 DOP1B CPNE1 UTP11 ZNF496 DNMT3B BCR CASP10 SNORD84 ATG101 PTPRU CCDC12
EPS8 DNASE1L1 OGFOD1 NRIP1 ENSG00000198211 EP300 NLGN1 ENSG00000253603 MTARC1 PRR5 ENSG00000226355 RAB5C BOC ENSG00000271361 ATPAF1 GPR137B ATL1 PIM3 C1orf53 ENSG00000255507 ENSG00000280138 ISG20 ENSG00000280187 ENSG00000234928 LINC02043
KIFAP3 GALNT1 ARPC1A ENSG00000234688 TAF1 EPC2 PTPRD-AS1 EIF5 PTPRG AP000786.1 GZF1 SBF2-AS1 JUNB MYCN SGF29 DNAJB2 CISD1 TIRAP SLC49A4 EEF1A2 FURIN REX1BD FUNDC2 MIR6835 ENSG00000231808
CNIH1 FUNDC1 MT-TE LINC01235 PRDX5 ENDOD1 SIRT4 ZBTB7C ENSG00000269307 AKR7A2 H2AC6 MOB4 RBP4 ENSG00000260404 LINC02987 RASSF3 FCSK CCN1 DTD2 ENSG00000262633 THRB AP001107.5 RETREG1 NUDT5 CENPO
MT-TQ ACRBP CD46P1 ENSG00000181135 CGNL1 TTLL5 EGR1 TBL1X TTC9C NTRK2 TNPO3 AC243829.1 PPP1R26 ZNF584 MAFA AHR OR52A5 UBOX5 ALCAM PLEKHA3 ENSG00000227438 AC120024.1 PKM MAP3K7 CNTROB
PIGO-AS1 CDKN2AIP CCDC7 RALGAPA2 EPB41L1 IL16 KMT5A PRP4K ZCWPW2 AL451069.2 DNAJC28 TNFRSF14 TMEM184B AC005288.1 PAK1 PTBP2 LATS1 DNAH2 HGH1 PPP4C LINC01637 ENSG00000234076 ENSG00000269139 EN2-DT GCLC
CNIH3 E2F6 EFCAB14 ENSG00000280426 FRMPD2 FMO2 EZH1 ACBD5 FKBP9 TFPT LOC124902453 RPS4XP16 STK40 FBXL17 RETREG2 CCDC110 CEP135 MTAP EMC3 ENSG00000223734 NTSR1 ARIH2 P4HA1 FIP1L1 ENSG00000141979
CD226 CDHR2 COLGALT1 XPNPEP3 AC092171.4 DRAXIN ENSG00000174840 NUDT13 NFE2L1 S1PR3 STK17B TBXT SNHG11 TMEM161A RHOT2 GPKOW ERICH6 GAREM1 UROD PPM1D SDSL TBC1D4 AFDN DOCK11 STRA6
MED24 STIP1 MARCHF10 LMNB1 PPP1R16A TVP23B RBM23 DECR2 ECE2 VAMP3 ABLIM3 BCAR1 MCMBP CENPUP2 RN7SL494P HIC1 FBXL8 ENSG00000227992 MTA3 MYORG CYTH1 UPF3B PPP6R1 AC027644.3 SULF1
FBXO24 SLC25A11 ATP13A2 IGF2BP2 LOXL3 TICAM1 ENSG00000213187 ENSG00000280232 MRM1 SPATA1 DZANK1 RN7SL832P SMURF1 ARHGEF16 BAG2 SIM2 RTCA MPST ENSG00000279620 PLD6 SPAG9 IL11RA ACER3 SP5 FAM86JP
GCHFR HOXA11-AS ENSG00000231243 TERT SCN9A AKIRIN2 ITIH4 RNA5SP21 RNF169 TSHZ1 INPP5K ENSG00000231471 TARBP1 PCSK7 AL136309.4 AC137579.1 B4GAT1-DT ANXA7 NFYA RAB39B SEC61B CDKN2B-AS1 MRPL27 SHISA5 PIK3CD-AS2
ENSG00000237021 ENSG00000226577 PRDX6 AL138831.1 NCOA1 TRA2B NHP2 FKBP3 AL161756.1 AC005381.1 ARK2N SCARA5 RASSF4 DGKH TDH AC004854.2 ENSG00000201827 CHLSN ANAPC10 SRPK1 LOC100287808 FLJ16779 PEF1 SLC35F3 FKBP10
ENSG00000261029 ENSG00000224418 NBPF12 PUSL1 LHX1-DT AP001330.4 RPL37 FHL1P1 GSDMD LAMC2 SPRY2 LOC105370532 FLJ30679 PMS2P3 ENSG00000256196 VPS37A CD33 FAM111B SMAD7 ADGRG6 ZNF510 RAD51C LMAN2L CEP20 POMZP3
MRO AC133065.1 DXO C17orf75 ABHD11 MMP11 EEFSEC ENSG00000280202 ENSG00000246100 SUCLG2 NBPF14 MED22 LINC02980 MILIP CDCP2 LTBP3 MTHFD2L CDC42 SATB2 ENSG00000260342 SPOUT1 SNORD27 NELL2 NUBP2 ENSG00000271138
ENSG00000277072 AL357314.1 ZFYVE28 EEF1AKMT1 CBX1 ENSG00000255508 TERC GUCY1B1 WDR86 RASSF1 KDM5C ENSG00000280285 PPM1A MRPL12 PMPCA THAP8 ACTN1 ENOPH1 HLF ENSG00000269476 ZNF383 VPS39 SH3KBP1 STARD7 BMS1P1
LSM2 CMTM7 UBE2G1 NPW ENSG00000279601 ENSG00000228015 ADHFE1 ARHGEF25 LRRC28 RNA5SP174 ENSG00000280298 NDUFAF8 LEMD3 RN7SL851P ASB1 AC051619.8 TRMU PCBD1 GTF2E2 TMEM41A ENSG00000244265 CYB5B NCAPD3 SNORD33 CD244
GLT8D1 HEY1 RBM14-RBM4 MYBBP1A SCRIB ELMO1 SKOR1 TMEM208 MIA3 PPIG LDHC CYP51A1 INTS14 TMCO1 VAMP2 DLGAP3 SEPTIN5 GNG4 CENPQ CRTC2 LINC01547 ASXL3 TTLL12 ENSG00000280194 PAIP2B
NHSL1 JDP2 TAS1R1 ACTR3 GPR88 YPEL3 SEMA6D MTHFR ANKH ZNF442 FOLR2 NQO2 MANF CITED2 NAT9 LOC100996660 G6PD MIR4695 PRKG1 LINC03126 SPINK4 TGIF2 NAA25 CNOT7 RNU4-1
PAK4 SMIM26 SYP NDUFB3 PRDM11 ZNF121 RNASE11 SMG1P5 CHKB SPECC1-DT RPL17 IL11 CASP9 KCTD10 MIR1206 JMJD8 CSRP2 CCDC66 ENSG00000267321 ENSG00000272269 PHAX ZDHHC8BP NBR2 BANP MIR1915HG
SLC15A4 VEGFA CAPN2 LINC00466 NUDT16 PITX3 SIK2 C20orf96 ENSG00000111850 MIR9-3HG ERVK3-1 CDCA2 TROAP CDC6 MIR4674 SLC18A1 PPP1R3E USP38 TECPR1 HIGD1A MTCH1 ANKDD1A IFT80 SAXO1 ERO1A
PCMT1 HAUS4 BACE1 NDUFA6-DT SLC6A8 BICRA-AS2 SOX2-OT TNNI2 TSPAN14 CLPX C8orf76 BLZF1 AC008897.2 ZFAND3 ZNF280B PPAN-P2RY11 AC006238.1 TIMM21 PEX11B RNU4-62P YTHDF2 GRHPR ENSG00000242073 EXOSC5 GSTO1
ENSG00000233797 PRR13 IGHV3-38 ENSG00000242119 PHB2 CTCF RN7SKP241 ZNF462 MED27 LUC7L3 AZGP1 PFN2 DEPDC1-AS1 AL031665.2 SLC22A17 ENSG00000257129 AC073896.4 ENSG00000204860 PRDX4 NEDD9 ANKRD1 CASP3 NR2F2-AS1 INTS9 SMPDL3B
SPSB4 AC069185.1 PCNX4-DT LOC124902629 LARS1 RNU6-371P ADAT1 MYL5 RSU1 AL357033.1 ACOX2 DDX39B-AS1 HNRNPF TAF1D HMCN2 CAPN14 LINC01010 AC116351.2 ARHGEF39 HSPA14 OGDH CA11 ENSG00000274259 PCOLCE2 VPS37D
ATP8A1 CHRNB1 ZNF790 PANO1 TMEM179 FAM151B-DT PATJ TBC1D8 ENSG00000280200 WASHC5 INTS6 RNA5SP60 ANKMY1 SOX3 FZD7 UFD1-AS1 RCAN2 STX11 NFE2 ENSG00000280649 AC097532.2 CEP128 MAT2A SPEF2 ZBED1
SRP54 IRAK1 ATG2A RPIA KRT36 ENSG00000279840 SLIT3 ENSG00000277764 RPS27L RDUR DUSP3 MYL6 ARRDC2 ZSCAN26 SLX4IP ENSG00000258711 KCNK4-CATSPERZ SMIM10 ENSG00000177738 LINC02420 ENSG00000259867 ZNF843 SMIM35 ENSG00000259467 LOC124904695
SPINT1 OGG1 PANK4 PDCD10 MYO1B GSR H2BC26 FRMD6-AS1 RND2 ENSG00000278026 ESPNL HSD17B8 SUSD4 C1QA ANGPT1 LYPD6 TCEANC2 AC010271.2 RPS12 RPS20P17 NDST1 POLD3 WNT11 NOC3L B3GALT6
ITGB1-DT HEXB TAS2R60 HINT2 PPM1L FAM221A RNU6-7 MGME1 FRYL CCDC74A MRPS5 ENSG00000224505 DTL RC3H1 CSNK1G2 PSD2-AS1 ESAM SF3B5 BARHL1 DLG1-AS1 B4GALT6 RAD50 CCR5AS PFAS FAM227B
LINC02210-CRHR1 SAP30L RPF2 SNX3 PIGZ CHRNA5 MAP3K14 AC099811.5 RPL12P23 KIF18A UQCC4 USP49 TRAPPC2L IL34 LETM2 LINC01101 NDP-AS1 MYCNOS NDUFB2-AS1 SS18 TEAD3 ENSG00000203706 XPO4 ENSG00000249085 AL157888.1
DIXDC1 RNVU1-3 RN7SL736P FBLIM1 DTNBP1 RNU4-2 ENSG00000283563 SLC19A1 HOTAIR SNAPC1 LRRC9 TRPC1 ZBTB9 PSMB6 GEMIN6 UQCRQ AC133552.5 GLIDR ZNF649-AS1 UBAP2 WDR81 CHML DDX47 ZNF721 CCAR2
LNCHR1 PARP4 STT3A FBXL19 HS3ST3B1 SPTSSB ABCA3 ATF2 MTURN ENSG00000267990 CYP4X1 PGK1 RNF114 HPRT1 PKMYT1 B3GNT8 SNHG19 LINC02288 ENSG00000226386 BTBD3 KDR AC012615.1 MIR548AL APC2 FUT1
SLC35B1 MXD3 CHGA DNAJC17 POC5 AC113398.2 PPP1R15A P3H2-AS1 DSCC1 TFB1M CEP55 EBF1 COX5B GINS4 PIWIL4-AS1 ENSG00000275674 MLH3 ADAT3 CPED1 TCTN2 ENTPD3-AS1 LINC00869 LOC107985792 AC145124.1 ZNF295-AS1
RUNX3 AC023137.1 AC018697.1 IFNAR2 EPHX1 SPON2 UBE2I HYCC1 ENSG00000272617 AL360181.4 PNPLA8 MSH3 ORMDL1 DOHH ME2 ZZEF1 USP41P PDE4DIPP6 ENSG00000279925 DCTN5 ZNF416 EIF4EBP2 DLEU2 TAGLN ENSG00000272523
RPL13A AC012508.1 ZNF593 GET3 PHIP PISD C8orf34 ZBTB40 LLPH DVL2 DPEP3 DACT1 KAT6B DCAF8-DT ENSG00000255439 LINC02898 ANKLE2 EFCAB5 FAM13C DHRS9 SLC12A2 ADAM23 KATNB1 AL020996.1 KPNA1
ENSG00000274430 QRICH1 SDC2 ZNF674 OR52K2 ANKRD16 DMXL1 RAD52 DNAAF10 BRD8 ENSG00000273297 RBBP7 AL023806.1 C19orf12 ENSG00000237301 ENSG00000266929 AC022613.2 TYRO3 TFAP2E-AS1 KIAA1755 AL359397.1 CACNA1D ZNF19 CXCL2 CCDC140
RGN SLC35G2 USP22 SDC1 DLX2 FAM162A COQ10A DHRS1 MAP1S GMPPA SMIM33 RNU6-797P PPP2R1B TSPAN2 TCTN3 MOB3C ZNF273 EPOR AKNA PACS1 SON PDZD7 RNF111 ALB UNC119B
Z99572.1 IDE ZBED6 KNTC1 SLC12A4 MIR4522 ENSG00000225302 ENSG00000233483 IGF2BP3 ARHGAP12 APLP1 USP6NL-AS1 MSI1 MIR3190 LINC01585 KRT19 HDAC1 AL450344.3 ITFG2 TMX2 PGM5 TMEM123 SHISA8 FAM227A AC134349.1
CPQ TAPBPL LOC124904642 TAOK2 FCGRT IL1RAP TOB1 KRT223P SLC48A1 ENSG00000250634 RYK RAB12 FAM53B SLAIN2 SLC39A11 KLHL17 SUGT1 ENSG00000257520 DESI1 AC084125.1 PPIP5K2 SALL3 AC020978.4 TMEM170B ARNT2-DT
ZNF221 APPBP2 LINC03050 TAF1C TMEM105 AC078962.3 IGF2 SOCS3 PRDM8 ENSG00000234509 TIMM10B MT-TN MT-ND2 LOC124902860 ENSG00000239911 NEK9 AP001432.1 ZC3HAV1 TAC1 ENSG00000170919 ZNF503-AS2 NGEF LEMD2 PTPN13 OPTN
AL356488.2 LYN NET1 NCAPG SNHG4 PUS7L LARP6 P4HTM TBK1 AMN1 GPR3 AP5Z1 RIOK3 RNPEPL1 DENND5A METTL26 RBM39 HEY2-AS1 STT3A-AS1 PER1 MAPK4 AC138466.3 INAFM1 COL6A2 ENSG00000277112
SDC4 FPR2 DSN1 GFOD1 ENSG00000277782 TAMM41 NEK1 RHEX LOC100419318 DENND6A LOC124900275 PLXDC1 LRP10 ARHGAP24 GTF3C5 LRRC8A ZNF784 UQCRC1 ENSG00000236813 AC021188.1 CCDC88A TXN LRRC74B RPL11 MS4A6A
LINC03002 ZNF692 NHS ENSG00000256594 ENSG00000262001 MIR194-2HG RABL2B PSMD3 UHRF2 AL451085.1 AC005229.4 SNAI1 SLC4A4 WHRN ENSG00000267446 INO80E TATDN1 CEP162 PRR15 CCDC107 CELF4 FOXA3 NAPA BCL2L12 TBCCD1
BAZ1A-AS1 ZNF335 MCTP1 ZNF833P PFKFB2 TMEM106C ENSG00000270299 RNF113A ATG4D ENSG00000231302 CPLX1 LHX3 CHMP4C EIF2B1 HMGN4 METAP1D PSMG3 RPL38 TLCD1 HNF4G FMO4 FANCM NVL DPYD BLOC1S3
SPTLC2 ENSG00000280277 NKAIN2 AVPR1B TIMM50 ENSG00000244573 GATA4 EPC1-AS1 TAF5 TECR KCNB2 GGPS1 MRPS30 KRT8P12 TMED5 KRT17 UBXN2B CDC42EP4 PITPNC1 EPCAM MNT RGS19 CSAD HELZ2 TCF7L2
TIPRL AC005920.4 SLC25A32 RN7SKP119 PLEKHA7 ENSG00000235350 MT-TM HCG15 CDC42SE2 SLC29A3 ZNF222 HAND2 SOX21-AS1 SLC9A5 ENSG00000225173 R3HDM2-DT ZNF565 IL6ST MLKL AC015871.4 ZNF669 AC005486.1 PRSS36 LYRM4 CCDC32
INTS8 PYCR3 LRRC4 LINC01089 THOP1 FXYD5 SENP5 TFAM DOCK10 P2RX1 ENSG00000272896 MIR4734 TUNAR ENSG00000272502 IFT122 RD3L ENSG00000231304 MRPL45 DDA1 TMEM185B IRX3 BCKDK FIS1 ENSG00000279613 LINC02140
MTG1 TNC NME1 POLD1 EME2 SYNJ2 SLC35B4 LARP7 PLA2G1B ATP5MF ENSG00000233672 LRRC8E ADK ZDHHC20 SNF8 ENSG00000186854 SGMS2 CEP89 ENSG00000225522 ZNF623 RAB3D ENSG00000232104 XPO7 ENSG00000273269 DHX33
RABGEF1 CRY2 BLTP2 ADSS1 SPATA4 MAPK9 ALDH3B1 MLXIP ECSIT RWDD2B DNAJC19 HS6ST3 CDC37 AC104695.3 ISM1 KRT18P45 LAMB3 CCDC34 STAU2 TTC39B KCNC3 ENSG00000228999 GTF2F1 AHSA1 DCAF1
AC129492.2 MPRIP FBN3 POLR2E FCHSD1 CD68 CPEB3 ENSG00000280331 PLCG1 ENSG00000234267 CD8A NOL7 RPP40 CCL22 VWCE RHOB FOXN3 NQO1-DT SOCS6 ENSG00000197912 MBNL3 TANK ZNF839 SLC60A2 NPIPB2
HMGN2 MCAM KCNQ5 AC100778.2 CMTM8 VSIG2 SH3GLB1 ENSG00000235369 GADD45B GOLGB1 ENSG00000272752 NUP155 NPM2 PHLDB1 OTUD6B CNOT1 C19orf44 ENSG00000225806 NOL8 SACK1H AC015912.3 DRC3 SLC46A1 KCNK5 PSMD5
SMCR8 POC1B-GALNT4 LHFPL6 PIK3CA NAV2 CPPED1 PAGR1 ZNF830 GID4 ENSG00000259066 TEX14 SFXN1 SLC7A6OS TRIM13 ERN2 ENSG00000254183 SUGCT SETD1A TOP3B PKDCC ENSG00000261604 AC007405.3 TSPAN31 SLCO3A1 KMT5C
AL137802.2 SH2B2 PDE4B AP5B1 TES NFKBIZ C1QBP ENSG00000225727 NR1D1 DCUN1D5 LPAR1 POLE2 MIR223HG COG3 ZNF22-AS1 PITPNA-AS1 ATP5MK MTA2 SLC38A6 AGFG1 TRG-AS1 TRAPPC2 NDUFA13 SCO1 FAM78A
NDUFAF5 SNORD10 CAGE1 BCRP8 ANKRD6 MLF2 ZNF581 DHRS13 RUFY2 ENSG00000278013 AP000808.1 CASC11 UIMC1 SAMD15 AC128709.1 LHX4 ODC1 RPL30 STK35 ROMO1 CAND2 ABALON FOXH1 TAF6L MARF1
TAF5L LOC101928894 SPACA5 NINJ1 NIF3L1 RBM6 DNAAF4-CCPG1 HS6ST2 LRCH1 FAM171A1 RAMP2 MPV17 AC145285.3 SIK3 BNC2-AS1 LIN7B SNORD46 MRPL52 SURF1 CDKN1A AC026202.3 OR4X1 AC011498.1 TRDD3 TTC9
RPL34-DT ENSG00000260430 AC034198.2 AC020910.5 DENND4C MELTF-AS1 SBNO1 BRCA2 DIS3L-AS1 ATN1 LMLN CORO6 ENSG00000232789 FGD5-AS1 CKAP2 MT-TI DNAJB9 ZNF143 AL133396.2 ENSG00000275468 EYA2 ZFAND2B PEX13 INPP4A MIR3529
ENSG00000267986 SPATA2L ITPRIPL2 TEX2 RAB1A DUSP15 AVPI1 POLE4 CCDC121 STX8 MIR3908 PSMB5 CDH3-AS1 IQSEC1 FGF14 TMEM213 CENPK MRS2 FBLN5 KLC1 ENSG00000280414 AC008686.1 CHMP5 IRF1 AC025437.4
LOC124900305 GOT2 GK5 LRP8 PLEKHA2 KDM3A ANXA2 TSTD1 ENSG00000204709 RAP2A POFUT2 AL592431.1 AC022098.2 SPICE1 ENSG00000240790 RFC4 DYNC2H1 PTPN14 KLF2 SPNS2 SLF1 PSMD1 KHSRP RPL27 EFHB
STX10 YARS2 DDC PTGES3 USP18 VN1R51P RBPJ CETN3-AS1 MIR5681A ACTB ZNF580 SLC1A2-AS2 KIFC1 SUGT1P4-STRA6LP MAP6 ADD3-AS1 ATP5MG LYPD5 ENSG00000277752 ZBED5-AS1 AHCYL2 UPK1A SP7 GTF2F2 ARID1B
LINC00680 ORC6 L3HYPDH ENSG00000224735 BEND3 KCNH4 AL139807.1 DENND5B-AS1 UCN2 ZNF266 AL513211.1 ARRDC3-AS1 DEXI AHSA2P TMOD3 PHLPP1 ENSG00000172014 CNTN5 DEDD2 COCH MAP2K3 B4GALT1 USP12 RPSA POLR2C
FBXO9 KIF18B AC096631.1 AL109614.1 EFTUD2 ASB8 ENSG00000275315 NEDD8 IFRD2 FTSJ3 HSF2 CLSTN1 YTHDF1 CLVS1 ENSG00000270316 WDR18 TNFRSF10A-DT SKA2 PXDN LRRC42 CCDC148 C1GALT1 RNU6-2 APOBEC3F RCE1
SRGAP2 UNC79 IL6R EID2 CAB39L ENSG00000227959 PTPRZ1 MIR4513 TM2D3 FKBP4 ARHGEF7-AS2 GPLD1 AC005759.1 MIR4752 SCARF1 EXOC1 LRRC46 AQP4-AS1 STING1 CACNA2D3 AC008734.2 RNU2-63P ABHD17C AP000911.1 ARHGAP15
AC016027.1 ALOX15 ENSG00000230910 BCKDHA BCAT2 APOB ZNF585A ZHX2 GPI SNRPD3 ZNF37A UCHL3 AC239800.2 KDM4A DNAJC7 ABHD14B SNRPC MBOAT7 RFX2 POPDC1-AS1 GLUD1P2 ENSG00000159712 AKAP10 AFF4-DT RSPH3
USP2-AS1 PDIA3 EIF3K SLC7A5P1 ISCU CTXND1 HOXA7 POLL ARTN AC090206.1 LOC102724637 PDP2 PUM1 ENSG00000250264 CCDC25 KIAA1671-AS1 MIR3921 GTSE1-DT LOC124904582 AC002310.2 STXBP6 RUSF1 MDFIC MIR378D2HG AC004908.2
ZNF146 RPS2P46 ACADSB ITPKC ADGRL1-AS1 ZNF431 TMEM187 MTREX TRDMT1 GARIN5A OAZ1 RANBP9 ZNF800 REXO1 LYRM1 PPDPFL OPRM1 DLL1 KCNA1 TSLIG1 DCLRE1C ENSG00000226314 MBLAC2 THBS3-AS1 AL162171.1
CWC15 BCL2L13 PDCL PRPF38B TSNAX-DT MLYCD HNRNPU ALDH1A3 FDPS ODAD3 SH3BGRL DDX11 TDRKH-AS1 LIPT1 POT1 RBM45 CCNYL2 ENSG00000263212 UQCR10 COMMD3-BMI1 RHOT1 GCOM1 FOXD1 ANXA6 AL109945.1
GNB5 AC022007.1 BMP7 COPB2-DT PDE5A FAM230J POMK AL391335.1 TMEM185A ENSG00000279681 CHM ENSG00000261427 NXF1 HCFC2 MCRIP2 PGS1 UXT BX284668.6 BMP3 PPP1R9B AVL9 EXTL3 MIR4530 HIBADH ENSG00000268400
TMEM121B WASHC3 CLDN12 MAPKAPK3 LINC03011 HSD17B11 SNHG10 ASPM ENSG00000267653 RPS11P4 ORMDL2 ZCCHC10 RNU6-1060P DHRS7B MATN1-AS1 ARID1A TENT5A MID1IP1 QTRT1 RAP2C ENSG00000259054 SPRTN MDH1B PABPN1 SETD1B
OBI1 MDP1 WNT7A MATR3 ZNF546 MACROH2A1 ACSS3 ENSG00000244627 ARSG ZNF865 ATF4 SCAF11 AC053503.5 ENSG00000280530 MITD1 LARP4 NEFL TRAV36DV7 CYFIP2 POFUT1 IRAG1-AS1 CRYBG1 AHDC1 HSPE1-MOB4 RPRM
ENSG00000228323 AC008738.1 CEP44 KCTD13 TINF2 TSLIG3C VKORC1L1 RADX ENSG00000142539 CFAP95 RPL37P9 RBFA SLC25A44 STX3 POLR3D RELA CEP41 LOC124909376 CNN2 RNF130 OR7A17 NACC2 DCTN6-DT ARFGAP1 CFAP96
MSH5-SAPCD1 ENSG00000263370 FOCAD-AS1 PRPF40B KIAA0586 KLHDC1 LOXL2 SLC30A6 LEO1 AAMDC ANKRD13C-DT LYST TUBB PLXNB1 ZNF225-AS1 EPB41L2 RNA5SP492 S100A1 PPATP1 KSR1 PARD6B VWC2L MBOAT1 MRPS15 TRIM24
AC074212.1 NUMBL RAB18 PTF1A HTT PIM2 AC092720.1 ENSG00000221990 BCAM LINC01132 PPP2CA TMEM63A KNOP1 ORAI3 MIS18A TRMT13 ATF7 TNIK AC004263.1 TMEM127 TRAPPC14 ZBTB45 RPL22 ABTB2 TPMT
RPS6KL1 RPSAP74 CRISPLD1 GGH SENP1 TPGS1 CAPN1 LOC100422519 CAPN10 DDX52 EPSTI1 HILPDA-AS1 MARVELD1 NFKB2 ENSG00000279106 TPI1 PSMA1 AL158211.3 SLC25A21 TBCB MFAP3 CD19 PAPLN CIRBP ENSG00000260018
BBS12 ACOX3 FAM86C2P VPS51 MYCBP2 AC007663.4 AC130371.1 SEC14L2 ITGB1BP2 TTC32 CHERP AC008738.3 HMGN5 TMIGD3 CBX7 ENSG00000254979 RASL11B AC019197.1 PKNOX2-DT C1orf162 ENSG00000283590 COX6C PPOX MKLN1 USHBP1
CDIN1 TMUB2 AGTPBP1 TRIP4 RAB10 PRR15L POLR3B TRIM69 APLP2 DIAPH2 CCDC194 AL160408.2 GAPDH MIR124-3 AC025287.2 FASN ENSG00000279126 SNORD60 PHF6 SSBP1 ETFBKMT PLXDC2 AC145285.6 EDEM1 ZNF668
ANKS6 BRD2 SYF2 CTIF MIR4646 PGD FLII DARS2 WT1 SGSM3 NCBP1 CNTRL HDAC10 GLRX3 AC064836.3 ENSG00000271576 ERMP1 ENSG00000267261 GNE TAFA2 CENPI LIN37 CYB5D1 AC022154.1 SNRPB2
TAFAZZIN CRYAB AP1G1 BNC2 ENSG00000279329 WRAP53 FRMD7 ERRFI1 MIX23 TXNDC15 TMEM256 CFAP298 SQOR SPSB1 FBXL3 AC022509.3 ENSG00000273654 CASKIN2 MIR3609 PTGER2 IGFBP2 EXOSC7 CEP131 PHLDA2 C9
TTC31 TMEM216 MYO6 DNAI1 FAXC PRSS23 PRRT3-AS1 NDE1 ENSG00000257489 U47924.2 BRIX1 RNVU1-28 FAM20A ZNF284 BSCL2 C3orf38 RUMY1 KIF26A AC091965.1 RPS19 ZFP57 MIR1538 LRSAM1 ZNF577 FGF12-AS2
ENSG00000250432 TOP3A GHRL ABCC10 ENSG00000272645 PNN ZNF680 ATAD3A SNAP23 AC123595.2 AL161421.1 AC026471.4 ENSG00000233008 PPM1E AL031710.2 RPF1 RNF220 ENSG00000204352 SNORA16A ANKRD36B RBM4B SLC40A1 LINC02202 NAXE ENSG00000280354
MSANTD4 TMEM106B POLR1C LSM8 TNFAIP1 EEF2K BYSL DNAJB1 ENSG00000233200 NSA2 ENSG00000260992 SPMIP11 TSGA10 SNORD45C ATXN7 DRAM1 GRB14 MTF2 TMEM175 SLC25A1 ENSG00000279140 PPP2R2D ENSG00000280233 LOC101929566 AL031432.3
PPP1R13B-DT IDH3A ENSG00000250159 FGF19 FOSB CCNA1 HIRIP3 ARB2A GEMIN5 AC135048.3 TAF1B SLC25A22 SKIDA1 SELPLG ENSG00000270607 RPL34 CEP170 FUCA1 TMCO6 TNFSF11 ERAP1 ITSN2 P2RY6 AC012321.1 TACC3
MTCO3P12 NCK1-DT RB1-DT LRRC8B NPPA-AS1 LINC00877 SKAP1 AP003064.2 ENSG00000267228 HERC6 CPVL C2CD4A SYT14 ENSG00000158169 SNRPF-DT MLLT6 ASB2 ENSG00000279257 AL139120.1 ENSG00000257800 RNMT RNF152 ECT2 EXT2 RPS24
TTC21B CHCHD4 MIR4281 LINC02226 AC007563.2 HMBOX1 NOP53 RNF43 ENSG00000279901 NDUFS4 RNF26 DRAM2 RNF138 LAT2 GPT2 ENSG00000225975 ENSG00000267642 ENSG00000141858 MKKS RPS19BP1 ZNF33A KBTBD6-DT ENSG00000270419 ENSG00000272916 GLDC
ENSG00000214900 MCM9 BRF2 LINC02709 AC025370.1 DYNLT3 DLEC1P1 CAMKK2 TPCN2 LSM14B ENSG00000263020 NCAPGP2 CAMK1 TCAIM RNA5SP295 AC010198.1 MRFAP1L2 RNU6-847P SENP7 DNAJC11 DAZAP1 PLEKHA4 GPD2 SF3B3 TMEM267
PRDX3 TUBB3 LINC01535 ENSG00000260007 AC107886.1 ENSG00000227014 HSH2D EGLN1 NCDN TIMM17A PEX12 LINC00472 ENSG00000267334 DEPDC1B HNRNPMP2 HK2-DT FEM1B USP48 CORO7-PAM16 SART3 ENSG00000265888 TRIP12 FBXO3 GBF1 VRK1
CDH7 TSN ENSG00000250770 IL31RA AGPAT5 ARL8A CCT6A CEP290 GOT1-DT ENSG00000245694 ZNF611 ENSG00000272721 SLC12A7 PSMC6 EXTL2 AC011481.1 CTDSPL2 USP34-DT LMO4 LINC02541 LRRCC1 PAPOLA BOLA3 SIGLECL1 ANKRD2
RPLP1 SMIM1 GAK MRPL18 CAMK1D ECD AC243547.2 MIR138-2 FAM50B LRRC17 AF001548.2 MSLN ENSG00000272081 SMG1 ENSG00000242759 PSMG1 ENSG00000232504 MIR4638 AMZ2P1 ENSG00000270412 CHD7 SNHG31 SLC25A38 MORN2 GOPC
TXNL4B TTC16 HBS1L ENSG00000244513 TARID FMR1-AS1 ENSG00000235189 IFT57 SNORA67 RNF7 C4orf36 C19orf38 GARS1 FBXW5 IL1RN RPL13P4 PIK3CD CTDSP2 NXT1 CDK16 NOAZFP YIPF7 GBX1 GMPPB PIGN
ENSG00000279500 GMPR NCOR1 CLUL1 NEGR1 RP9P HSD17B14 EFNB2 AC083880.1 TAF10 GFOD3P NBN SNX5 SNORD58A MIDN AC110285.6 ZNF672 ENSG00000279663 FOXD3-AS1 ZPR1 MAP3K1 ENSG00000154874 RAET1K MRPL20 XKR8
PARP1 SLC47A2 KRT18P31 ULBP2 ZDHHC23 TRGV5P COMMD7 BRCA1 CRIP1 CXXC1 ENSG00000228322 PWP1 ENSG00000229931 ENSG00000254067 MAPK6-DT RN7SL774P FAM50A ENSG00000264488 SNX30-DT TMEM91 GPRC5B AC023389.1 ZBTB6 ENSG00000279977 NCOR2
HDAC6 C10orf95-AS1 ZRANB2-DT NTRK1 PDLIM2 SNRPD2 ZNF697 LOC124903670 LUC7L ENSG00000258086 LAIR1 FAM86B1 NOL11 SMG7 SNAPC5 MRPS7 AL133330.1 NNT DENND4A ENSG00000275372 ZNF337-AS1 GUSBP11 ENSG00000213590 ATAT1 GS1-24F4.2
TENT2 ZFP30 FBXW7 C11orf65 ACVR2A ZNF175 SEMA3G ADCY7 LDLRAD4 ARHGAP21 BATF2 TUBG1 LINC02366 AC090607.5 SGSH ENSG00000248996 CHADL ENSG00000225386 TNFRSF21 EID2B DYRK1A LINC00858 RFX5-AS1 RBM10 R3HCC1
AL604028.1 MAD2L1BP ENSG00000228144 HOOK1 GM2A ORC1 ATP5F1B BEND4 SPECC1L-ADORA2A TIMM44 ETHE1 AARS1 PA2G4 TNFAIP8 NDUFAF6 NPM1 ENSG00000259215 CAPN7 ENSG00000231728 CIPC EPB41 CYP1B1 ACSL6 DYNLRB1 ENSG00000242244
AC010325.2 PRPF8 WDPCP CT75 ENSG00000245322 OPA1 DCP1B NUP205 MTX2 SPPL2B PDCL3 ZNF559-ZNF177 ZNG1E HOXB-AS3 ENSG00000278891 UPK2 GABRB3 ATPSCKMT ENSG00000229582 BTF3L4 ZNF428 EIF2B2 SLC60A2-DT MIR4664 NDUFV3
BRD3 AC067930.1 ZNF646 ENSG00000283233 NKX6-3 ZNF699 POLR2K CKLF-CMTM1 CEACAM21 GNAI2 AC027307.1 OTULIN GPR176 NELL1 TLCD3B LIF PKIG MRPS22 RNA5SP283 RDH13 POPDC3 GALNT7-DT GIGYF2 AKAP9 AC010542.4
LLGL1 PARP16 ENSG00000196951 TMEM116 TPRN ENSG00000279584 SEZ6L2 MAFF ENSG00000229875 PRRG2 HCFC1 RTN4RL1 MEIG1 ZNFX1 EIF4A3 ZNF614 TMEM132B ARPC1B ABHD14A-ACY1 CCT3 AC087239.1 HPS6 ULK3 PMS1 E4F1
ENSG00000283010 RIPPLY2 ZBTB4 ENSG00000230695 KRT18 NAA60 SLK ENSG00000261514 LINC01750 SLC5A4-AS1 CLTB LOC101929269 IPO13 ENSG00000248925 DDX59-AS1 ENSG00000213778 DRC5 NDUFA2 IL6 HCFC1-AS1 NCEH1 FAM76B AGK CERS6-AS1 CD27-AS1
CEBPG MIR4715 SLC9B1 ZC3H13 ZNF710 RIN1 TMEM255B INO80B-WBP1 NUDT16-DT PSMD10 TEX264 ENSG00000268107 MINCR ENSG00000274396 EFR3A RNVU1-2 FARP1 DRG2 TCEAL8 ENSG00000268186 HCK ENSG00000258620 STEAP2 LCN12 ACTR2
ZNF226 ADCK5 FSCN1 NPAT DDX31 RNU6-178P COX17 ADGRD1 IL5RA HEATR5A AC110769.2 RAPGEF1 ZNF440 MIR130AHG AL359258.2 CCDC169-SOHLH2 MAPK11 AC125494.1 GNPDA1 DLL3 EDN1 COL4A4 SLC2A13 RAB7A SEMA4F
C7orf78 ENSG00000272277 ENSG00000226608 TMEM14B LYRM2 ENSG00000261416 RAD17 SNORA21 ENSG00000227946 H4C2 LCK SYDE2 DAP3 RNF167 ARC ZNF366 ENSG00000270177 RASSF8-AS1 AC009133.4 AL138762.1 TJP2 AL021026.1 ENSG00000255254 SIX4 ENSG00000236514
TRGV3 FBXO46 VPS50 RN7SL93P H3C9P MLC1 CLN6 ZFHX3 SKA3 PLCB4 GIPR DUSP1 KBTBD11-OT1 AC005393.1 SHKBP1 TSC22D4 MCFD2 ENTPD4 NCAM1 ENSG00000261485 IREB2 MEGF8 CLINT1 AP003031.1 AMPD3
NPDC1 LOC105376314 TRMT5 KLHDC10 AC135279.4 ZNF34 FAM47E MC5R POLR2M PHYH JTB-DT STKLD1 MSRB1 NCALD NLGN2 SUSD6 H3-3A ENSG00000233246 KCNH6 SCMH1-DT ZYG11B AF107885.2 RNU6-151P ZBBX CASTOR2
WNT8A ZNF711 MBL1P SACM1L DGUOK AC092067.1 SLC25A45 POLR3K TIGD6 SEMA4C RASA2 MIR196A2 ENSG00000236932 ZNF410 PCDHGA9 SHANK2 RESP18 POLA2 ASPHD1 CNTNAP1 ENSG00000272693 PTCD2 AL136361.1 GALK2 AC068205.1
LINC00373 USP9X ESPL1 AC069213.1 SMOX AL158152.2 NPRL2 PKP2 ENSG00000226200 AC100835.1 ZDHHC9 TNFRSF10B-AS1 INO80B SLC7A11 FAM76A VMA12 ENSG00000230084 AIDA CHRNE LOC124903750 RAD23A LAP3 TRAF6 SCMH1 DPYSL4
ZSWIM4 CLIC1 CMPK1 ELOVL6 KAT7 ENSG00000224043 AC106858.1 BEND5 AC243830.3 KDM4C MMP28 LCE1A MIR3678 TRMT11 TFRC FRS2 CKAP2-DT SNORD118 FGL1 IAH1 CARMIL3 NALCN CARF IARS2 RAB6A
COG2 MGAT4B SOCS2-AS1 ALG12 AC233976.1 ENSG00000226535 ENSG00000274760 PDHA1 RARB ENSG00000206417 HSPA5-DT DGKE PRIM1 AC254629.1 PFKFB3-AS1 INTS6L H4C1 LRBA-AS1 NEURL2 AC009495.3 TEX30 AC137630.2 NUP37 UCKL1 TLK1
AC090115.1 NCKAP5L GRK3-AS1 UBE2E3 YIF1B STUM NOP9 SMO CD99 CPLANE1 WDTC1 MIRLET7IHG DNPEP WDR37 BABAM1 OXSR1 WNT2B MACROH2A2 THOC2 MCAT C6orf58 EMBP1 SEPHS1 AC079174.1 TAF12
AP1B1 ABCA17P BRAP DUSP14 CLEC5A ASH1L TRIM9 AC026471.1 DGLUCY B3GALNT1 RBM22 MIR4453HG NT5E UST TMC2 EVL IK ENSG00000231170 TRMT61A SEC23IP TGM4 Z82244.1 ENSG00000228512 PPP4R3B-DT DMTF1-AS1
TARS2 CPD CHD3 HDGF NDUFAF4 ESPN MAN1B1 FLYWCH2 AL691403.2 CNNM2 WWP1-AS1 DNAJC2 FAM120A TRAJ45 MIR4425 IL6R-AS1 ENSG00000229892 TULP2 FHOD3 AC067750.1 ENSG00000276386 KDM6B TTLL7 ANAPC4 CR2
C9orf43 TMEM87A RAP1GAP2 RPL32 MYEF2 SEC62 ARPC4 RBBP5 KAT14 HACL2 ENSG00000273341 PEX7 UQCRB-AS1 EHMT1 HAUS2 TRIM3 KCNQ4 PTPN7 TP53I13 DPF1 CARHSP1 CUL5 SCAMP5 STK32C TRIP13
SURF4 TACC2 AC073508.3 RPAP2 ENSG00000215156 TFAP2C KATNBL1 PGM3 ROGDI OLA1 ENSG00000237676 TMEM222 DTD1 HSD17B12 AL137060.3 MAPK9-DT ACAA2 PDHX MS4A4A ENSG00000231802 LBR ETV3 PLPP4 DHRS12 GOLGA8B
RUVBL1 NPC2 RPTOR COQ10B GRB7 MCRS1 SLC30A9 ZBTB17 AC009133.2 MGC16275 MRPL40 METTL23 KTI12 ELMOD1 CGN RAB30-DT UQCRB TMEM230 ZIC2 SIGLEC7 MIR6811 SMCO4 RGS2 NAE1 SF3B2
DEPTOR DUSP2 ATP9B TOMM20L ENSG00000249898 BCL6 JADE2 MIR8062 JPT1 ENSG00000178636 GVQW3 NPRL3 PRRG1 ENSG00000269038 ARPP21 ENSG00000273179 PPM1N TAP1 MRC2 EPHB4 DYNC1H1 CMTR2 PTCD1 ENSG00000235819 WDR36
IFT74 FRG1HP ATP11B LNPK B4GALT3 PKIB NDUFS6 ST3GAL5 WAC RLIM ZBED8L TMED4 ZNF503-AS1 ZNF317 ENSG00000231160 SYNGR1 DTHD1 LKAAEAR1 NFX1 DUBR LOC124906892 SLC6A6 RNF217 CLDN23 ALDH18A1
MED4 HMCES NTNG2 TVP23A STAT1 INTS12 FAM131A ENSG00000281571 WDR75 TCAM1P TENT4B RPL7P30 STXBP1 FIZ1 RPS4X SP2 BRPF3 ENSG00000256591 SACK1E ENSG00000245468 SIRAL2 SLC2A4RG SH3BGR RSRC2 RPS4Y1
ENSG00000263809 LINGO1 TRAPPC9 GSN ENSG00000206120 FAM110D ZNF670-ZNF695 AP005432.2 UXS1 ASL LCN15 LANCL1 TNS2 WWOX DEF8 ZNF773 ATP6V0D1 CHST15 OSR1 CDK18 SUGT1P1 ENSG00000238287 LOC100130612 AC138904.3 ENSG00000258285
LOC100507250 ENSG00000213204 MRPL2 SMARCA2 AC010737.1 NIPAL2 SEMA6A-AS2 DYNLL2-DT CHTOP ENSG00000214264 ENSG00000282278 CALD1 ENSG00000259164 DCBLD1 MCM3AP-AS1 EYA3 AMBRA1 MLH1 H3-3B LINC01738 PLAC9P1 AP001318.1 GGT5 ISY1-RAB43 PCNX1
MIR3939 TBC1D19 ADAM10 SEL1L SLC35E4 SLC16A7 VPS25 ENSG00000279472 SNORA24 XRCC4 SRSF11 ENSG00000269755 ENSG00000279742 CFAP99 CLCN4 MTMR1 TFIP11-DT RFFL AC006504.1 GPC1 YIPF2 VWA7 ENSG00000264193 MIR4716 LRRC37B
DNAAF8 ZNF613 AC008622.2 AC008115.3 ELAC1 CWC27 ANKRD7 AXIN2 PITPNA ENSG00000225880 CENPA PHTF2 CCDC102B MSRA SH3D19 TYW1 DICER1-AS1 AC100810.3 ENSG00000226965 ZNF304 VPS4A TMEM123-DT AC087257.1 ENSG00000260870 RNF214
ENSG00000279283 PUS7 CENPX PABIR1 AC119424.1 HNRNPR MTCO3P43 CARHSP1-DT COL9A1 RITA1 LINC01816 NDRG3 AC091062.1 SLC44A2 BFSP1 ENSG00000240052 ENSG00000204060 RTL8A PGLS-DT AP001062.2 MICA FFAR2 MYO1B-AS1 XRCC5 POLR2L
IFITM1 PKD2L2 MYL12B RUNDC1 BAG4 PDIA5 ENSG00000271991 ZMPSTE24 NEUROG1 CDRT15P3 ZNF619 AC098850.2 SPOP ZCCHC24 AL024474.2 BPHL CEACAM4 SLC6A17 FBL GTF2A1 SRRT CDK6 RGS5 MIR6720 MBD6
IMP3 CRIM1 TCP11L2 LSM5 LINC02901 SLC20A2 MYOF RN7SKP190 CALCRL PLSCR3 MTFR1 ZNF654 FKBP8 CSDC2 CGRRF1 PKNOX1 ITPK1 ENSG00000239445 GOLGA5 SAFB2 FAM78B EIF3B GCSAML APOLD1 AHRR
P4HB KCTD21 PRR35 SMARCD1 ENSG00000254596 ENSG00000237004 NKX2-1 PENK ACVR1C TDRKH PIGBOS1 NKILA RPL17-C18orf32 MRPL36 SOX21 PRR14L WASL-DT RNASEH1-DT KLLN TRIQK MEX3C FGFRL1 ERGIC3 ACTR1A ATAD2B
ZMYM3 HSD17B4 SLC39A1 ENSG00000269107 HINT1 MPHOSPH10 SPCS3-AS1 PIERCE1 ABHD13 PAWR ARPIN GRIA4 ZNF75D MID2 SGTB GDNF ENSG00000253477 THBD AL592464.2 ZNF180 PRELID2 SORBS1 AC131235.3 SEMA4D SH3RF3
FAM89A KLHDC8A ALDH1L1 FKRP C17orf113 CORO7 ZPBP SYNE2 LOC124904890 PALD1 AC073842.2 SPPL3 PPIH NR2C1 IGBP1 GOLPH3 ENSG00000227857 MTND1P14 BAZ1A BTD RNF19B ENSG00000255916 TCF3 ASPH SNX13
AC008781.3 TIMM13 UTP20 ENSG00000280893 ZFYVE16 ST6GAL1 ECI2-DT LAMTOR3 AL359317.1 E2F1 NRARP AL645939.4 VPS13B-DT CSE1L GRHL3 PPM1M AC007029.1 SPTBN1 FOXC1 ENSG00000224579 LINC01623 ENSG00000279528 MED29 TTPAL CACYBP
